regulation of viral-induced cytoplasmic pattern recognition receptor signaling pathway (GO:0039531)
Homo sapiens, miEAA, GO Annotations mature

microRNAs (1):
hsa-miR-708-5p
